Gene list: LS_90min_LPS vs ctrl_RAW264.7_macrophage (Mouse) [20222745]
Species: Mus musculus (genes given as human orthologs)
Database: Harmonizome dataset SILAC Phosphoproteomics Signatures of Differentially Phosphorylated Proteins for Drugs
Study: PMID:20222745
Set type: drug perturbation
Association: protein-drug associations by differential phosphorylation of protein following treatment of cells with drug
Measurement: protein phosphorylation by SILAC

Increased phosphorylation (106):
ABCF1, ACACA, AFDN, ARHGAP30, ARHGEF1, ARHGEF6, AZI2, BRD2, BYSL, CANX, CCNL1, CDK12, CHD1, CHD4, CHKA, CIT, CLNS1A, CTR9, CTTNBP2NL, DIS3L2, DNAJC2, DYNC1LI1, EIF2S2, EIF3B, EIF3J,
EIF4B, EIF4G1, EIF5B, EPS15, ERCC6L, FKBP15, FTH1, GNL1, GPATCH2, GTPBP1, H1-3, H1-4, H1-5, HIPK1, HNRNPA1, HNRNPC, HNRNPU, HTATSF1, JUN, KPNA3, LCP1, LIG1, LIG3, LNPK, LRRFIP1,
MAP3K20, MAP4, MCM2, MTA3, MTBP, MTDH, MYH9, NDRG2, NEK3, NHSL3, NKAP, NOP56, NPM1, NRBF2, NUCKS1, NUCLEOLIN, PA2G4, PAG1, PDIA6, PDPK1, PGK1, PI4KA, PLEKHO2, PRKAG2, PRRC2A,
PTPN18, REPS1, RIPK2, RNF20, RPL30, RPLP2, RPS6, RTN4, RUBCN, SDE2, SET, SLX9, SRRM1, SRRM2, SRSF11, STK3, STMN1, STRN3, TCOF1, TEX264, TFDP1, TFG, TMEM87A, TMX1, TRIM28,
WDR26, WEE1, YBX3, ZFC3H1, ZRANB2, ZW10

Decreased phosphorylation (11):
- UBA2 (ubiquitin like modifier activating enzyme 2)
- TMEM87B (transmembrane protein 87B)
- GNL3 (G protein nucleolar 3)
- AHNAK2 (AHNAK nucleoprotein 2)
- CUL3 (cullin 3)
- AGPS (alkylglycerone phosphate synthase)
- CHLSN (cholesin)
- ARGLU1 (arginine and glutamate rich 1)
- KBTBD11 (kelch repeat and BTB domain containing 11)
- GOLM1 (golgi membrane protein 1)
- SPOUT1 (SPOUT domain containing methyltransferase 1)
